oxidative stress resistance: increased (menadione)
Candida albicans SC5314, Candida Genome Database phenotype annotations

Parent terms: is a oxidative stress resistance: increased

Genes whose perturbation gives this phenotype (2):
- SFP1 (zinc-coordinating transcription factor): null, homozygous diploid, classical genetics PMID:31091716
- ALO1 (D-arabinono-1,4-lactone oxidase): overexpression, heterozygous diploid, classical genetics PMID:11349062
